Disease: infantile-onset myofibrillar myopathy-2B
Species: Homo sapiens
Database: Alliance of Genome Resources disease annotations
Description: A myofibrillar myopathy that has material basis in homozygous mutation in the CRYAB gene on chromosome 11q23.
Identifier: DOID:0080309
Synonyms: alpha-b crystalin-related fatal infantile hypertonic myofibrillar myopathy; fatal infantile hypertonic myofibrillar myopathy; MFM2B; MFM, fatal infantile hypertonic, alpha-b crystallin-related
Parent terms: is a autosomal recessive disease; is a myofibrillar myopathy
Evidence codes: IAGP association of genotype and phenotype

Associated genes (1):
- CRYAB (crystallin alpha B): implicated, IAGP
